Organism: Drosophila melanogaster
Source: Gene Ontology annotations
Aspect: molecular function
Evidence codes: IEA electronic annotation

Genes annotated directly (1):
- GluRIB (Glutamate receptor IB): enables, IEA

Further genes annotated to more specific terms (37):
Ir21a Ir25a GluRIA Nmdar2 SecCl nAChRbeta2 nAChRbeta3 nAChRalpha2 clumsy Grd Ir93a Ir76b GluRIID nAChRalpha6 nAChRalpha3 alka GluRIIB Ir75d Nmdar1 Ekar Lcch3 CG11155 Rdl Grik NtR
nAChRbeta1 nAChRalpha5 Ir64a nAChRalpha4 GluRIIA CG8916 GluRIIC KaiR1D nAChRalpha1 nAChRalpha7 Ir8a GluRIIE

GO term: transmitter-gated monoatomic ion channel activity
Enables the transmembrane transfer of an ion by a channel that opens when a specific neurotransmitter has been bound by the channel complex or one of its constituent parts.
Identifier: GO:0022824
Parent terms: is a extracellular ligand-gated monoatomic ion channel activity; is a transmitter-gated channel activity
Child terms with annotated genes: glutamate-gated receptor activity (13); GABA-gated chloride ion channel activity (3); glycine-gated chloride ion channel activity (3); transmitter-gated monoatomic ion channel activity involved in regulation of postsynaptic membrane potential (31)
